GO0046632 alpha beta t cell differentiation
Homo sapiens, miEAA, miRWalk GO mature

microRNAs (17):
- hsa-miR-128-3p
- hsa-miR-16-5p
- hsa-miR-183-5p
- hsa-miR-186-5p
- hsa-miR-192-5p
- hsa-miR-193b-3p
- hsa-miR-196a-5p
- hsa-miR-197-3p
- hsa-miR-215-5p
- hsa-miR-23b-3p
- hsa-miR-26b-5p
- hsa-miR-30a-5p
- hsa-miR-32-5p
- hsa-miR-335-5p
- hsa-miR-34a-5p
- hsa-miR-877-3p
- hsa-miR-92a-3p
